Set: MP:0001292 abnormal lens vesicle development
Species: Mus musculus
Database: Enrichr library MGI Mammalian Phenotype 2017
Set type: genes associated with a phenotype

Genes (10):
- Bmp7 (bone morphogenetic protein 7)
- Foxe3 (forkhead box E3)
- Gje1 (gap junction protein, epsilon 1)
- Grip1 (glutamate receptor interacting protein 1)
- Maf (MAF bZIP transcription factor)
- Msx2 (msh homeobox 2)
- Mycn (Mycn proto-oncogene, bHLH transcription factor)
- Pax6 (paired box 6)
- Sox1 (SRY (sex determining region Y)-box 1)
- Tfap2a (transcription factor AP-2, alpha)
